Gene set: CLCA4 IDG ionchannel ARCHS4 coexpression
Species: Homo sapiens
Database: Enrichr library ARCHS4 IDG Coexp
Set type: genes whose expression correlates most with the named gene across public RNA-seq samples
Resource: http://amp.pharm.mssm.edu/archs4

Genes (299):
MGAT4B, IGKV6-21, CAPN5, NEURL1B, CLCA1, IGHV3-15, NBL1, LSR, CHP2, NOS2, CAPN9, IGKV3D-11, URAD, ARHGEF16, ELMO3, SERPINB13, PLS1, AIFM3, CD177, EPS8L2, GOLM1, LIPH, GUCA2A, PRR15, RAB25,
PHGR1, MYO15B, BCL2L15, SELENBP1, GBP6, BEST4, SPINK7, TSPAN1, CTNND1, KRT78, IL22RA1, TRPM4, OLFM4, MYO7B, MAPK13, TFCP2L1, PRSS8, IGHV4-39, BTNL8, GPR15LG, PYY, CDX2, IGLV1-40, NR3C2, CYP4F12,
ETHE1, CLDN4, PRR5L, FUT6, CEACAM1, BICDL2, IGHV3-33, IGKV6D-21, ADAMDEC1, TMEM171, C9orf152, ENTPD8, EPS8L3, B3GALT5, ZBTB7B, ST6GALNAC1, FXYD3, PAQR8, ARL14, KLF4, MST1R, PARM1, SHROOM3, TMPRSS11D, GALNT12,
UGT1A8, TSPAN8, TJP3, TINAG, GUCY2C, IGKV4-1, NHERF4, PRR15L, USH1C, BEST2, GPX2, ABHD17C, TMPRSS11B, LAD1, SCNN1A, TMIGD1, IGLV1-44, SOWAHB, IGHA1, CA2, KRT4, NXPE2, TRIM15, IGLC3, CANT1,
ADH1C, CLDN8, JCHAIN, IGHV3-53, TMPRSS11A, CLDN3, MYO1A, ITM2C, PKP2, CA12, DUOXA2, MAOA, MISP, DMBT1, MOGAT2, SUCLG2, ATP8B1, KRT20, IGHV3-7, CCDC68, NXPE4, ATP10B, HEPH, CDX1, MEP1A,
GGT6, MTMR11, LGALS3, IGKV2-24, IGKV3-20, UGT1A10, SLC51B, SACK1E, ACVRL1, PLEKHG6, VIL1, INSL5, IGHA2, ADTRP, FAM3D, RNF186, PLA2G2A, ISX, CA1, CEACAM7, TRIM31, IGHV3-13, ITLN1, IGKC, IGHV3-23,
DHRS9, MUC12, RBM47, TMEM54, SCNN1B, RETSAT, FCGBP, DSG2, IGHV2-5, AOC1, SPINT1, TST, CNNM4, MUC13, IGKV1-17, CEACAM5, TMPRSS2, TFF3, CBLC, SLC26A2, TRPM6, DHRS11, IGKV3-7, HPGD, TMPRSS11E,
HNF4A, ESRRA, CDH17, DNM2, UGT2B17, NXPE1, BTNL3, FUT2, B4GALNT3, CGN, IGKV2D-28, STAP2, TPRN, CASP7, ABCC3, DUOX2, TMEM238L, CCL15-CCL14, ST14, ZZEF1, SPINK5, TMPRSS4, IGKV1OR2-108, PI3, LRRC31,
CLDN7, PTPRH, MUC4, HHLA2, IGKV2-30, ATP2C2, KLK13, SLC9A2, MYH14, GPA33, IGHV3-49, MYO1D, IGHV3-21, B3GNT3, LRRC19, IGHV3-66, ZG16, CES3, SLC9A3, IGHV1-3, RP11-77K12.7, PIGZ, AHCYL2, IHH, CLDN23,
MVP, IGHV1-46, EPCAM, SLC44A4, GMDS, GUCA2B, KRT13, GAL3ST2, CKMT1B, VILL, ELF3, FABP1, CA7, TRIM40, NOX1, NR1I2, AGR2, EPB41L4B, PPP1R14D, GCNT3, LYPD8, MYO5B, SQOR, CASP5, IGHG4,
SH3RF2, CLRN3, CALML4, IGHV3-73, KLF5, PTK6, SLC17A4, IGHV3-30, MMP12, SERINC2, MUC2, CDHR5, LGALS4, POF1B, CDKN2B, EHF, ENTPD5, MS4A12, AQP8, VSIG2, PIGR, TMEM45B, PKP3, GALNT3, INAVA,
CES2, FUT3, TDP2, IGHV3-74, CDC42EP5, VDR, OTOP2, TMEM184A, ZBTB7C, GNA11, REG4, LLGL2, HSD11B2, SDCBP2, IGKV1-5, DSC2, IGLV7-46, RHCG, PADI2, ERN2, CA4, CKMT1A, IGHV4-59, RAPGEFL1
